# sensitive to ethyl methanesulfonate

Organism: Schizosaccharomyces pombe
Source: PomBase single-locus phenotype annotations

A phenotype observed in the vegetative growth phase of the life cycle in which cells show increased sensitivity to ethyl methanesulfonate. Cells stop growing (and may die) at a concentration of ethyl methanesulfonate that allows wild type cells to grow.

Genes whose perturbation gives this phenotype (37):
- atg1 (autophagy serine/threonine protein kinase Atg1): atg1delta (deletion, cell growth assay) PMID:15821139
- chk1 (protein kinase Chk1): chk1delta (deletion, cell growth assay) PMID:15821139
- dsk1 (SR protein-specific kinase Dsk1): dsk1delta (deletion, cell growth assay) PMID:15821139
- hal4 (serine/threonine protein kinase Hal4): hal4delta (deletion, cell growth assay) PMID:15821139
- hhp1 (serine/threonine protein kinase (CK1 family) Hhp1): hhp1delta (deletion, cell growth assay) PMID:15821139
- hhp2 (serine/threonine protein kinase (CK1 family) Hhp2): hhp2delta (deletion, cell growth assay) PMID:15821139
- hri1 (eIF2 alpha kinase Hri1): hri1delta (deletion, cell growth assay) PMID:15821139
- hri2 (eIF2 alpha kinase Hri2): hri2delta (deletion, cell growth assay) PMID:15821139
- ire1 (serine/threonine protein kinase Ppk4): ire1delta (deletion, cell growth assay) PMID:15821139
- kin1 (MARK/PAR-1 kinase Kin1): kin1delta (deletion, cell growth assay) PMID:15821139
- lsk1 (P-TEFb-associated cyclin-dependent protein kinase Lsk1): lsk1delta (deletion, cell growth assay) PMID:15821139
- mkh1 (MEK kinase (MEKK) Mkh1): mkh1delta (deletion, cell growth assay) PMID:15821139
- mph1 (dual-specificity protein kinase Mph1): mph1delta (deletion, cell growth assay) PMID:15821139
- mug27 (protein kinase Mug27/Slk1): mug27delta (deletion, cell growth assay) PMID:15821139
- pef1 (cyclin-dependent protein kinase Pho85/PhoA-like Pef1): pef1delta (deletion, cell growth assay) PMID:15821139
- pit1 (serine/threonine protein kinase Pit1): pit1delta (deletion, cell growth assay) PMID:15821139
- pmk1 (MAP kinase Pmk1): pmk1delta (deletion, cell growth assay) PMID:15821139
- pnk1 (DNA kinase/phosphatase Pnk1): pnk1-D74A (amino_acid_mutation, Not assayed or wild type, cell growth assay) PMID:22748672; pnk1delta (deletion, cell growth assay) PMID:22748672
- pom1 (DYRK family cell polarity protein kinase Pom1): pom1delta (deletion, cell growth assay) PMID:15821139
- ppk11 (PAK-like kinase Ppk11): ppk11delta (deletion, cell growth assay) PMID:15821139
- ppk14 (serine/threonine protein kinase Ppk14): ppk14delta (deletion, cell growth assay) PMID:15821139
- ppk22 (serine/threonine protein kinase Ppk22): ppk22delta (deletion, cell growth assay) PMID:15821139
- ppk25 (serine/threonine protein kinase Ppk25): ppk25delta (deletion, cell growth assay) PMID:15821139
- ppk26 (PAN complex subunit Ppk26): pan302delta (deletion, cell growth assay) PMID:15821139
- ppk3 (protein kinase domain and HEAT repeat protein Ppk3): ppk3delta (deletion, cell growth assay) PMID:15821139
- ppk31 (serine/threonine protein kinase Ppk31): ppk31delta (deletion, cell growth assay) PMID:15821139
- ppk32 (serine/threonine protein kinase Ppk32): ppk32delta (deletion, cell growth assay) PMID:15821139
- ppk33 (serine/threonine protein kinase Ppk33): ppk33delta (deletion, cell growth assay) PMID:15821139
- ppk38 (Ark1/Prk1 family protein kinase Ppk38): ppk38delta (deletion, cell growth assay) PMID:15821139
- ppk8 (serine/threonine protein kinase Ppk8): ppk8delta (deletion, cell growth assay) PMID:15821139
- sck2 (serine/threonine protein kinase S6K family Sck2): sck2delta (deletion, cell growth assay) PMID:15821139
- spk1 (MAP kinase Spk1): spk1delta (deletion, cell growth assay) PMID:15821139
- ssp1 (calcium/calmodulin-dependent (CaMKK) protein kinase Ssp1): ssp1delta (deletion, cell growth assay) PMID:15821139
- sty1 (mitogen-activated protein kinase Sty1): sty1delta (deletion, cell growth assay) PMID:15821139
- tea5 (serine/threonine protein kinase Ppk2): tea5delta (deletion, cell growth assay) PMID:15821139
- win1 (MAP kinase kinase kinase Win1): win1delta (deletion, cell growth assay) PMID:15821139
- wis4 (MAP kinase kinase kinase Wis4): wis4delta (deletion, cell growth assay) PMID:15821139

Identifier: FYPO:0002167
Synonyms: hypersensitive to ethyl methanesulfonate; sensitive to EMS; sensitive to ethyl methanesulfonate during vegetative growth; sensitive to ethyl methanesulphonate
Parent terms: is a sensitive to DNA damaging agents
